Organism: Homo sapiens
Source: Enrichr library Rummagene transcription factors
Set type: gene sets mined from supplementary tables of open-access papers
Resource: https://rummagene.com/

Genes (987):
BARD1, ADCY1, TCF4, ACSL3, FGFBP3, INSM2, SMPDL3B, TLE2, HERPUD1, PKP2, CRACD, SCN3A, ABCC5, MIER3, NCAM1, CNOT11, SNAP91, FYCO1, ZNF518B, HCN4, CAMK2N2, DNER, GSPT2, GDF15, TCEAL8,
STK24, MICU1, SYBU, SMIM24, CDC50B, CDKN2D, TMEM63C, NRIP1, NOVA2, UBE2C, PLD5, TIMCC, GSN, SLCO3A1, SPNS1, CDC25B, LHX9, BRCC3, ENTPD7, TLCD5, SPOPL, ZNF184, CD2AP, HECTD2, JMY,
PHLDA1, TFDP1, TK1, GAA, KIFAP3, SLC6A8, MCOLN3, SCHIP1, SLC44A2, MSANTD3-TMEFF1, SYNGAP1, SAR1A, ZDHHC24, GEMIN2, STK32C, TSPAN1, ENOPH1, NHSL3, CDKN2A, ZXDA, P3H3, RAPGEF4, ZKSCAN2, USP44, DOCK10,
ITSN2, HMMR, CHDH, KCNG3, ABHD17C, PARVA, GRM8, NEFH, BTBD8, LAMP2, CLIP3, JPT1, SHISAL1, CKS1B, TMEM38B, RCCD1, TECPR2, LPL, CSTF2, ZNF117, GNRH1, PGM1, SMAD6, CCNI, MOV10,
AACS, SAMD15, ANXA4, BOC, AKT1S1, RHOC, TFDP3, MMD, APPL2, ZNF516, HSPB1, ABAT, TMX3, TM2D1, BUB1B-PAK6, ADCYAP1, KCNH5, TMEM74, GLUD1, SMC4, SEC23A, CHST1, CRISPLD2, ENTPD4, GLRX2,
MTX3, PCYT2, POU6F2, CEP126, ZNF467, MAP1B, VBP1, FRAS1, EVI5L, RBFOX2, BCL6, UBP1, MEF2A, PHLPP2, ERRFI1, SUCO, ZSCAN20, FZD9, GLCE, HLTF, DST, PPP1R2P1, PPP1R11, CCDC191, ZNF208,
AGO2, GK5, CKMT1B, RFC5, STMN3, KCNIP2, BOD1L2, CCNJL, PSKH1, CASK, SATB1, LITAF, G2E3, SST, PARD3, MYCBP, KCNK12, CDKN2B, AUTS2, AGPAT2, RBMS1, DCPH1, PCDHA11, MESD, EPS8,
CDKN3, SGSM1, PIK3IP1, SSH1, PCIF1, NEIL3, OSTC, RPN1, BACE2, PLXNA2, ARMCX2, SET, PLPPR2, AKAP11, CCL28, NMRK1, PLA2G15, PRADC1, RTKN2, ZNF484, MTFP1, RAB3B, CMIP, POLR3K, EPHA4,
MFNG, KRABD5, COL2A1, CES2, ZBTB10, COQ8B, FNIP2, SLITRK5, GTF3C2, HIP1, RASA3, TTC3, NALCN, TENM4, GCNT2, NXT2, NIPSNAP3B, SNAP23, CAB39L, OPRD1, CKMT1A, CEP19, ZNF703, PRDM8, POC1A,
SH3GL2, ATP23, ZNF595, DTX1, ITGA9, MYO1D, SNAPC2, FAM167A, JADE2, EIF1AY, DCX, FOXN4, GRIA1, SMARCA1, PYCR3, TLK1, RAB6C, VEGFB, RPRD1A, TVP23B, TEDC1, PWP2, MCF2L, MTFR1, TMEM121B,
KIF18A, PIGS, RNF157, NECAB3, TSSK6, KNSTRN, LRR1, PPT1, NGRN, GABRA5, TVP23C-CDRT4, GPR137B, TSPAN11, KCND1, SLC71A2, BTBD7, CENPE, LEMD1, AVL9, SYPL1, HDDC2, RPL23, SEC62, NEUROG2, GLI2,
MMP11, LMO2, NEMP1, FUT4, SNRNP25, SHANK2, CENPM, RGMB, ADAM11, ARL6IP1, ELP1, PTPRO, ADRA2C, PXDN, HMGB2, TOX2, NIPSNAP2, ST6GALNAC6, ATOSB, SLC25A19, NEFL, CHD3, CNOT12, KIF2C, SLC38A2,
GFPT1, JUND, MFAP1, CNKSR3, PRKD1, GOLGA3, ARHGEF17, LSM7, COMMD9, DDX12P, EPAS1, KCTD10, ZNF286B, UTS2R, HRH3, FZD1, LYPD6, SAPCD2, BDH2, ANLN, RBPJ, CSGALNACT2, SYT7, OXSR1, CHUK,
TMEM14C, TXNRD1, GFOD2, ZNF324, UBXN2B, NINJ1, DKK3, TMEM245, TRAM1, SPATC1L, IBTK, FOXK1, SF3B2, SYNGR3, CDKN1C, ATP1B1, PLCB3, GPD2, PRELID3A, LDLRAP1, RAB6A, KLHDC8A, SHISA8, CYFIP2, USP35,
MAP2, TEF, FNBP1L, PLA2G3, IQANK1, CAPZA1, IER3IP1, GADD45A, GPR158, ABHD4, VAV2, CTNNA2, UGCG, CTSD, PLK4, LDLRAD4, AKR1C3, PODXL, MED21, LBH, MTF1, DNAJC4, HIGD1A, TMEFF1, KIF20A,
RGS7, SERINC3, PACSIN2, BOD1, MSX1, SOX11, PALM2AKAP2, USP37, RAI2, TSNAX, ARFGAP3, EXO1, RHOBTB1, SCIN, SNX8, SMG9, IGFBPL1, HTR3A, STYXL1, GAD2, RAB3A, VANGL2, SLC25A24, CARNMT1, OSGIN2,
PTGR3, DEPDC1B, SERP1, RABGAP1L, RNF144A, STRBP, RGL1, NLGN1, ADM2, SMYD3, POU3F2, CENPI, GAN, ZCCHC18, CDK2AP2, TRIM56, CLIC4, NDUFS2, TULP4, ING3, RBBP8, ARHGAP18, RGL3, ZNF99, CENPU,
ZNF317, MOCS2, DYNC2H1, SLC25A10, ZNF385B, ZIC5, GALNT18, DDX25, PLEKHG6, ATP9A, NEURL4, PHTF2, PLOD2, IGF2R, WNK3, SPAG5, CRELD2, KPNA2, VASH2, TBC1D13, PDE9A, KCNK2, CDCA7L, RHEBL1, RHOBTB3,
CCM2, CDK2, POM121B, DICER1, DDX11, OXR1, WDTC1, FRRS1, GPR160, ELOVL7, ZBTB5, TIMP2, FABP5P3, PLAAT3, PON2, CDC42EP3, NYAP1, ZNF354A, SLC16A1, NOS1AP, SALL1, SNCG, BAIAP2, VAMP3, NR2F6,
PCSK2, PGRMC1, SLITRK6, SLC25A29, KLF2, TFDP2, CKAP4, AKR1C4, CEBPG, ERAL1, DENND6A, SPRY2, PIDD1, TXNRD3, TMEM158, FNDC3A, PPP1R2B, KCNC4, DPYSL3, ZNF729, MSRB1, LIPA, TMEM14EP, MBNL3, CCNB2,
SMNDC1, GNAZ, TTBK1, MPP1, STK32A, CORO1A, SAMD4B, YBX1, CIT, GSTO1, SEC61G, KIFC1, LSM12, NEK6, DSTYK, NUCKS1, LHPP, WBP1, FZD3, FN1, STK3, CDH1, UNC13B, CAMK4, RYBP,
ERFE, GPR162, RHOQ, ROM1, UBE2O, NEMP2, RHOU, TSHZ1, HID1, MIER2, SLC25A15, ARL10, EBPL, TMEM150C, DACH1, SLC12A7, USP30, IQGAP3, LBR, UCK1, INSIG1, PLD3, SLC35A2, PEA15, MPP2,
POM121, ASAP1, GNB3, DLX5, WBP4, SOCS6, NTAQ1, ABTB2, ULBP2, CENPW, MAPK8IP1, SEZ6, RBM19, ATG14, RIT1, RASD1, RAP1GAP2, PDE5A, TCF12, ADAMTSL1, POLA2, LARP4, ZXDB, CHMP4C, KLHDC8B,
IGFBP2, NHLRC1, ZCCHC12, QSOX2, MORF4L1, KIAA0040, REEP4, KIF5B, TMX1, GPX7, MZT1, CASP5, APLP2, MRPL34, TMEM14DP, GRIK2, KLHL24, ZDHHC20, MAGED2, CD276, TMEM123, STXBP4, SOBP, MYCBP2, DACT2,
SNRPE, GANC, BDKRB1, DLX6, POC1B, CBX3, YWHAZ, HIC2, DCLK1, NMU, CBX2, FKBP2, RDX, CARD19, CACUL1, COX5A, AKR1C1, NFIA, ATG16L1, THBS3, MARVELD1, RNF168, STAT6, ZNF728, HSD17B11,
ROR1, B3GALNT1, SLC16A9, PRR5, R3HDM1, DNASE2, ARHGDIG, SLC8A1, CPPED1, PHF11, ACYP2, ITPRIPL2, DNMT3B, LDHB, CYB561D1, YPEL3, BARX1, KIF14, EPS8L2, CASP7, LDHA, TRUB1, MAPK4, TMEM14B, MRGBP,
EXOC6, RAB31, MINK1, NDC80, CPOX, CDK18, POM121C, ZNF726, PALM3, DSEL, CCDC167, BICD1, STK38, ATF4, SLC25A11, AMOTL1, TMEM127, ERGIC2, GLUD2, LRP5, ICE1, ZNF324B, SPPL2B, NUMB, TPX2,
NCAPH, ZNF382, MAP3K2, APLP1, CCNB1, SLC35A3, LMLN, CUL5, VWA2, ZNF286A, MAP2K6, SLC38A7, KPNA4, OSBP2, NR1H2, ZMAT4, PTGFRN, RRAGD, SMARCE1, PIK3CB, RACGAP1, KLHL36, KIF18B, USP9Y, NPTX2,
PPP2CA, TPRN, TRPC1, KIFC3, KLHL2, CD24, ACBD7, ABL2, OIP5, OTP, TUG1, SOX6, KIF15, PDZRN3, TULP3, FAABTP, ZNF268, TCAIM, LAMB1, CHST11, EID1, PITPNB, SCP2, PDP2, HADHB,
KLHL41, NOL4L, ASPH, GLOD4, BSDC1, THY1, RTN1, MIS18A, LHX2, SACK1D, ZFHX4, VPS26C, XYLT1, ERO1A, ELF3, VPS33A, RASA2, PCSK1N, PRDX4, GPR3, BUB3, MAP3K9, CENPK, TAF13, SPCS3,
HMGN1, EIF1AX, FGFR1, RWDD3, CA11, PXDC1, JAKMIP3, OSBPL11, LYPD1, ZDHHC6, SERPINF1, ZNF25, GRHL2, CPLANE1, PAGR1, SLC29A1, BMF, ULBP3, TAF4, TSPO, SCG5, STRN, SPARC, RIOK3, CTBP2,
KLF10, RHBDL3, TNFRSF11A, KLF5, ULBP1, PITPNC1, SYT6, ZNF91, GALNT2, CHRM4, ARHGAP28, MYBL1, SMTN, TMEM14A, PCGF5, ANK1, ZNF90, SHISA4, RIPPLY3, CAMKMT, NACAD, CIAO2B, FABP5, GPC6, IQGAP1,
PRPS1, SRP9, RAB5A, DOLPP1, NKX2-1, SGO2, DUS1L, STT3B, TPP1, RAB40C, PRR11, REXO1, PLBD2, AP1S1, LGALS3, RAB21, UFM1, HS3ST6, SETSIP, BTG2, NTM, PRKAB2, NFIX, HMGB3, AKR1C2,
BAHCC1, BORCS7, MB21D2, PACS1, DENND1B, FAIM2, BHLHE40, DHX57, CISD2, RNF4, NAGPA, NETO2, PID1, MT1X, CASTOR2, EXOC2, CLIP4, RC3H2, AGO1, PYGL, ATP6AP2, ZNF740, CASP4, CA5B, YPEL1,
CLVS2, HJURP, WIPF3, TRAF5, CLDN11, NFATC2, DDX11L8, RCN2, FRMD3, EIF4EBP1, AOPEP, PPP2R5E, CMTM7, RFX5, NUSAP1, MAP3K1, CKS2, CENPH, MEST, PALLD, DBI, VAC14, PAK6, FAM110A, MGAT5,
LMO4, TTK, MAL2, SH3BP4, CD9, CKAP2L, ABCG1, C2CD2L, PRKCA, SGO1, TCOF1, PIMREG, RAB6D, CEP70, NWD2, WDR25, PCSK9, ISCA1, SECISBP2, SLC17A8, PRMT8, PPFIA2, BCL9, AP1S2, GMFB,
HAT1, HMG20A, NHLRC3, RAB3C, GSTK1, COTL1, ZNF490, CDCA3, P4HA1, CASZ1, APC, TYMS, PAK4, TVP23C, GTSE1, NIPSNAP3A, THRA, CMPK1, VAT1L, ARL5A, PPP1R14C, PSRC1, RUSC2, DEK, ZNF716,
ZNF107, CCP110, GAS6, SLC35B4, GPATCH11, CACFD1, LRRN1, CKAP2, PIM3, PDCD5, DYSF, MT2A, ZNF853, ZNF708, UHRF1, ZNF732, ASB13, WSCD1, UBE2S, EPB41L4B, TRPT1, DOCK11, ISLR2, EEF2K, UXS1,
PSAT1, DESI2, DCXR, PIP4K2A, PPIL3, CASTOR3P, PHLDB1, RDH10, PPP1CC, SDC4, CHML, NES, SPATA2, TMEM129, VAMP2, FUCA2, ZNF718, POFUT1, CNBP, TMED8, LMAN1, LMAN2, ME1, EFTUD2, ANAPC13,
GRAMD2B, SYNM, KPNA6, KLF12, PPP1R2, TTC13, SPP1, IL6ST, CA14, CLMP, CXCR4, USP46

Gene set: PMC8384902-mmc6.xlsx-DEG 3TF KD unique-GeneSymbol AR
Study: PMC8384902
